Organism: Homo sapiens
Source: Harmonizome dataset GO Biological Process Annotations 2023
Set type: biological process
Association: gene-biological process associations from curated gene annotations
Measurement: association by literature curation

Genes (11):
MYH2 MYH3 MYH4 MYH6 MYH7 MYH8 MYL1 MYL6 MYL6B TNNT2 TPM1

Gene list: muscle filament sliding
The sliding of actin thin filaments and myosin thick filaments past each other in muscle contraction. This involves a process of interaction of myosin located on a thick filament with actin located on a thin filament. During this process ATP is split and forces are generated. (Gene Ontology, GO_0030049)
Link: http://amigo.geneontology.org/amigo/term/GO_0030049
